microRNA set: Immune System(Xiao's Cell2010)
Species: Homo sapiens
Database: miEAA, TAM Function precursor

microRNAs (21):
hsa-mir-223 hsa-mir-18a hsa-mir-181b-2 hsa-mir-106b hsa-mir-181a-1 hsa-mir-20b hsa-mir-181a-2 hsa-mir-181c hsa-mir-93 hsa-mir-18b hsa-mir-181d hsa-mir-19a hsa-mir-363 hsa-mir-181b-1 hsa-mir-106a hsa-mir-20a hsa-mir-155 hsa-mir-17 hsa-mir-150 hsa-mir-25 hsa-mir-146a
